nitric oxide catabolic process
Bos taurus, Gene Ontology annotations

The chemical reactions and pathways resulting in the breakdown of nitric oxide, nitrogen monoxide (NO), a colorless gas only slightly soluble in water.

Identifier: GO:0046210
Synonyms: nitric oxide breakdown; nitric oxide catabolism; nitric oxide degradation
Parent terms: is a catabolic process; is a nitric oxide metabolic process
Aspect: biological process
Evidence codes: IEA electronic annotation

Genes annotated directly (1):
- CYGB (cytoglobin): involved in, IEA
